Organism: Homo sapiens
Source: Enrichr library Rare Diseases AutoRIF ARCHS4 Predictions
Set type: genes associated with a disease
Resource: https://amp.pharm.mssm.edu/geneshot/

Genes (200):
CSE1L, EIF2S1, SRSF7, NAA25, LDHB, GLMN, CLSPN, LSM3, DFFA, KNSTRN, THUMPD1, SRP9, MRPL47, NUP37, FARSB, TIMM21, FBXO5, AUNIP, NCAPG, CENPN, PSMA4, RFC5, CCT3, SF3A3, MRPL42,
CEP76, XRCC5, CCT8, NAE1, DNAJC2, CCT4, PSMB2, CHEK1, SSB, MAD2L1, RFC3, EXO1, ESCO2, ZNF714, EEF1E1, MMS22L, AK6, PSMC6, PUS7, TTF2, SRSF10, C17orf75, TOMM5, NUP107, EBNA1BP2,
NPM1, CCT2, PDCD5, HSPD1, HAT1, RFC4, MCM10, NAA15, MSH2, CDC123, PUS1, NHP2, DCAF13, GPN3, SRSF3, PAK1IP1, DKC1, GART, CCT5, PARPBP, HAUS6, SKA1, HNRNPC, RPF2, SNRPA1,
SUMO2, MRPS10, CHEK2, EXOSC9, DDX18, PPAT, PRDX3, ORC1, HMGB1, PA2G4, SNRNP40, PSMD12, SKP2, NDUFAF4, RBBP4, FEN1, ZWINT, SNRPD1, SFXN1, PSMB5, SSBP1, GINS1, HELLS, GINS2, TSR1,
SNRPG, CHAF1B, PRPF40A, UTP11, CTPS1, TFAM, OGFOD1, SNU13, FANCI, MRTO4, WDR3, OIP5, NOP16, MORF4L1, VBP1, EIF1AX, CYCS, WDR43, C1QBP, UBE2N, ABCE1, COPS3, CCT6A, GMNN, NOLC1,
MIS18A, BIRC5, CENPK, PSMA2, RAN, ILF2, TMEM14B, TRIM59, GMPS, SRP19, BRIX1, SUMO1, LSM12, MRPS7, DNAJA1, TIMM23, PTGES3, SMN2, TOMM22, DNTTIP2, MCM4, SPC24, NOL11, NOP58, TAF9,
CCT7, TRMT10C, SNRPC, BUB3, TIMM8A, MRPL13, POLR1G, CMSS1, TCERG1, PAICS, PSMD11, CACYBP, PSMG1, RAD51AP1, H2AZ1, NUDCD2, RRM1, BCCIP, ATAD5, MCM3, RUVBL1, RAD54B, NOC3L, TMEM209, PCLAF,
BLM, PTBP2, EXOSC3, CCNC, CCNB1, XRCC2, MCM7, UBE2T, EIF4E, EXOSC7, PSMD14, GPATCH4, U2SURP, HNRNPR, NME1, GINS4, ZWILCH, FANCD2, TIMCC, UBE2V2, RNASEH2A, MRPL39, NUP155, PSMA3, KIF23

Set: Pontocerebellar hypoplasia type 5
